Organism: Homo sapiens
Source: Gene Ontology annotations
Aspect: biological process
Evidence codes: IBA biological aspect of ancestor; IC inferred by curator; IDA direct assay; IEA electronic annotation; IMP mutant phenotype; ISS sequence or structural similarity; NAS non-traceable author statement

Genes annotated directly (19):
- CYP3A5 (cytochrome P450 family 3 subfamily A member 5): involved in, IDA PMID:11093772; IEA
- CYP26A1 (cytochrome P450 family 26 subfamily A member 1): involved in, IDA PMID:22020119; IDA PMID:9716180
- UGT1A3 (UDP glucuronosyltransferase family 1 member A3): involved in, IC PMID:20308471
- CYP3A4 (cytochrome P450 family 3 subfamily A member 4): involved in, IDA PMID:11093772; IEA
- CYP27C1 (cytochrome P450 family 27 subfamily C member 1): involved in, IDA PMID:27059013
- BCO2 (beta-carotene oxygenase 2): involved in, NAS PMID:11278918
- UGT1A9 (UDP glucuronosyltransferase family 1 member A9): involved in, IC PMID:20308471
- CYP2C8 (cytochrome P450 family 2 subfamily C member 8): involved in, IDA PMID:11093772
- CYP26B1 (cytochrome P450 family 26 subfamily B member 1): involved in, IDA PMID:22020119
- UGT1A1 (UDP glucuronosyltransferase family 1 member A1): involved in, IC PMID:20308471
- CYP3A7 (cytochrome P450 family 3 subfamily A member 7): involved in, IDA PMID:11093772
- UGT1A8 (UDP glucuronosyltransferase family 1 member A8): involved in, IC PMID:20308471
- UGT1A7 (UDP glucuronosyltransferase family 1 member A7): involved in, IC PMID:20308471
- ALDH1A3 (aldehyde dehydrogenase 1 family member A3): involved in, IDA PMID:11585737
- CYP2S1 (cytochrome P450 family 2 subfamily S member 1): involved in, IDA PMID:12711469
- ALDH8A1 (aldehyde dehydrogenase 8 family member A1): involved in, IDA PMID:11007799; IBA; IEA
- CYP2C18 (cytochrome P450 family 2 subfamily C member 18): involved in, IDA PMID:11093772
- SCPEP1 (serine carboxypeptidase 1): involved in, ISS
- ALDH1A2 (aldehyde dehydrogenase 1 family member A2): involved in, IMP PMID:33565183; ISS; IEA

Genes annotated directly: involved in, IBA (5):
ADH1A, ADH1C, ADH6, ADH7, ADH1B

Further genes annotated to more specific terms (8):
ALDH1A1, AOX1, CYP1A1, CYP26C1, CYP2W1, DHRS3, DHRS9, RBP1

GO term: retinoic acid metabolic process
The chemical reactions and pathways involving retinoic acid, one of the three components that makes up vitamin A.
Identifier: GO:0042573
Synonyms: retinoic acid metabolism; vitamin A1 acid metabolic process; vitamin A1 acid metabolism
Parent terms: is a retinoid metabolic process; is a monocarboxylic acid metabolic process; is a hormone metabolic process
Child terms with annotated genes: retinoic acid biosynthetic process (8); retinoic acid catabolic process (4); 9-cis-retinoic acid metabolic process (5)
